Organism: Canis lupus familiaris
Source: Gene Ontology annotations
Aspect: molecular function
Evidence codes: IEA electronic annotation

Genes annotated directly (2):
- C1QC (complement C1q C chain): enables, IEA
- C1QA (complement C1q A chain): enables, IEA

GO term: IgM binding
Binding to an immunoglobulin of the IgM isotype.
Identifier: GO:0001791
Parent terms: is a immunoglobulin binding
